# Transient cerebral ischemia

Organism: Homo sapiens
Source: Enrichr library Jensen DISEASES
Set type: genes associated with a disease
Resource: http://diseases.jensenlab.org/

Genes (13):
ACE AIF1 SCAI P2RY12 AFG2A PPBP FOXJ2 CRP DENND11 CA13 DFFA RPSA MMD
